mmu-miR-466f
Mus musculus, Enrichr library miRTarBase 2017

Set type: experimentally supported targets of a microRNA
Resource: http://mirtarbase.mbc.nctu.edu.tw/

Genes (42):
Slc25a12, Ccdc169, Neu1, Thsd4, Kank2, Pogk, Gdpgp1, Edaradd, Pakap, Zfand2a, Dnase1l3, Mbnl3, Zfp641, Rasal2, Map3k7, Gnal, Eogt, Dcaf1, Fbrs, Trp53i11, Srp72, Nat8l, Tmem236, Lcp2, Rab11fip1,
Acot2, Rfx3, Bend3, Ltf, Baz2b, Agtrap, Ceacam1, Mfap3l, Draxin, Ascl4, Prdm8, Emc3, Dmd, Itga11, Frmd5, Mcidas, Lhx6
